# USP7 (ubiquitin specific peptidase 7)

Organism: Homo sapiens
Source: ChIP-Atlas target genes
Method: ChIP-seq peaks within 1 kb of the transcription start site, averaged over public experiments; at most 1,000 genes are listed

Genes ranked by mean peak score (1000):
NSFL1C ZNF341 LAMP1 MTF2 GBA1 MED23 DYNC1LI2 NCBP3 KDM3A DCP1A SSBP1 CALM1 ATL3 NOC3L VPS29 RAD9B EIF2D INTS15 DNAJC11 ATR CENPS-CORT CENPS NUF2 PSMF1 POFUT1
PLAGL2 NPAS4 SSBP2 SNRPB PEX3 ADAT2 SLX9 CCDC88A FZD1 FMNL3 HEMK2 PRSS27 FAM133B KCNH1 ITGB3BP EFCAB7 ZFR GTF2IRD2B SFT2D2 NCOA5 MLLT1 RBL1 BRWD1 SCAND1 MRPL38
CLTC NDUFS7 USPL1 HMGB1 TRIP4 FOXJ3 VPS37C HEXD CSNK1D ZCCHC4 MICU2 CIRBP NME1-NME2 NME1 LOC112694756 INAFM2 ZCCHC3 GTF3C3 TMEM222 RPS7 B4GALT7 HDAC2 GTF2H2C_2 ANAPC11 ALYREF
TMEM41A STAT1 SLC24A1 INTS14 SH3GL1 SF3A3 LUC7L UTP3 HTR5A SLC39A13 VARS1 SEC13 RRP1B HSF2BP LRRC37A3 ZC3H6 EPB41L5 RSAD1 URGCP UBE2D4 GORASP2 TBL3 HUS1 FOXRED2 TASOR
DYNLL1 ATXN7L2 DHRS13 DHX8 WDR36 RNF220 XKR7 RTTN DTWD2 IPO13 ANKRD40 GTF2H2C RPL5 ADPRS RABGGTA ZNF76 INO80C DYNLL2 SMARCD2 NFYC KDM3B PAFAH2 GGT7 FAM227B DTWD1
EFTUD2 DNAAF19 TIGD1 EIF4E2 NSUN5 DRAP1 C11orf68 RCOR3 ZNF3 TBC1D13 SLC33A1 RP9 RBM28 STX18 IBA57 DPY19L4 PPIL4 HSPE1-MOB4 HSPE1 HSPD1 CTNNB1 POLDIP3 SNRPD1 WASHC2C MRPS23
CXXC1 PSMD3 HLTF NUDCD3 RPS3 NELFB SLC35B2 MRPS31 USP30 TSPAN10 NPLOC4 MTRNR2L8 RFC1 NBPF1 RHOT2 THOC1 HINT3 PEX7 COMMD2 GNB4 TBL1XR1 FRG1 YPEL1 CCDC7 MED4
ENOSF1 VTA1 NMBR SELENOH DHX40 PRICKLE4 FRS3 RNF227 ZER1 SLC44A1 FAM76B CEP57 RPS20 MAPK1IP1L KAT5 COPS7B USP14 XPO4 ANKRD36 PRKAB2 CHD1L FOXK1 ACBD6 MEX3D ANKRD36C
RABEP1 DRG2 COPS6 PPP6R1 L2HGDH DMAC2L TIMM22 DCXR ASPSCR1 TMEM138 CYB561A3 RPL31 ACAD9 GTF2H2 PPP5D1P CALM3 DEDD WDR74 TMEM242 CENPB CDC25B NARF DSTYK MRPL44 PRPSAP1
AARS2 ARSG CLCN7 GTF3C6 XTBD1 MBNL1 IFT38 ZMIZ2 ANKRD36B TCAIM NBEAL2 ATXN2 PTPN2 NDUFS3 KBTBD4 POLR3B UTP4 DERPC CHTF8 DIAPH1 SEH1L RNF125 STAU1 AURKAIP1 IGF2R
POLE4 ATAD2B TRPC4AP TCF12 AP3S2 ADI1 MDM4 PAXBP1 PTEN KLLN H4C12 RUVBL1 CLN6 CIPC HENMT1 CHAMP1 MITD1 RAD50 DNAJB12 MTMR10 KMT2A POLR2C TM9SF1 TAF4 LSM5
GNAL C18orf21 AVL9 RPL27 INKA2 DDX20 ESCO1 ZMPSTE24 NOL11 NUDT15 LOC100287896 LIPT2 WDR53 FBXO45 CDC73 SLC25A51 ZBTB45 HBQ1 TRDMT1 NFAT5 KHK ZNF408 ARHGAP1 UCHL5 UBE3B
RO60 STK25 POLR3E NBN SEC22B LIN9 NCOA6 TSR3 TRMT2A TMEM18 SGF29 RANBP1 GNPTG EEIG2 CYREN EZH1 DDX1 TERF2 CPPED1 RPL37 RESF1 SLC41A3 DISP3 TARS3 TESMIN
POLR2J3 TDP2 ACOT13 RWDD3 SAR1B ABCA3 ARFGAP3 PSMD11 RMND1 DCPH1 C6orf89 MRPL45 CCNL1 COIL LIMK2 DHDDS PPP1CC SUMF1 METTL9 FANCC SNX17 EIF2B4 TOR1AIP1 LTBP2 UCKL1
GGA2 AP1G1 CCNG2 IFT56 WASHC2A TRIP13 MRPL3 MIS12 DERL2 BRD9 SMAD2 RPL39L PET117 KAT14 TOMM22 DMAP1 CTDP1 SIRT4 TSC22D4 RWDD1 POLR1F VPS36 TM9SF4 ATAD2 BMP2K
TXLNA DDX18 VWA8 PRPF18 YTHDF2 TOP3B RCOR1 LRRC10B SUGT1 UBE2Q1 GEMIN7 SF3B6 FAM228B SNX15 ARK2N TRIM13 PDCD2 VPS16 PCED1A TBCD GPCPD1 EIF2B3 CRBN TTC33 VPS37D
EIF1AD BANF1 PPM1M TSC1 GFI1B CCNC RAD54L2 SRI KCTD5 RYBP FAM174C ZBED4 SNX18 CRLF3 BRPF1 ZNF318 POLI POR TTC4 TSSC4 SCNM1 RBSN LYSMD1 CASC3 CARMIL2
SNRPE CEP295 ZNF473 VRK3 TSN GFM1 SCAF4 KCTD18 TRMO NPL AAR2 PCIF1 ADAM22 ZNFX1 SUGCT MPLKIP SSNA1 ANAPC2 ZNF558 JRK PPP4R3B PGBD2 NOTCH1 AKAP10 NINJ2
LRP6 CABLES2 TMEM106B HS1BP3 ATXN7L1 RNF138 POLR2J TPGS2 SPHK2 RPL18 GCFC2 SPNS1 BIRC5 ATG16L1 HEXA ZNF335 ZC3H7A ELAC1 CTXN1 RBBP5 UTP11 CTPS1 COQ9 CIAPIN1 COA8
BAG5 SSU72 SDE2 SAYSD1 ZNF554 CDK5RAP1 GTF2IRD2 CMPK2 EIF1B PSMG2 CEP76 VDAC2 R3HCC1 PARP1 MRPS15 KAT8 TVP23B REPS1 ZCCHC7 RBM17 MTCH1 BMS1 SDHAF3 CREM ANO10
ABHD5 SPIN1 COG2 HIF1AN CCDC59 HPS5 GTF2H1 PELI2 USP3 CHMP6 ROBO3 MORC3 TEX22 NDUFAB1 ALG10B NUP54 CLTB PRDX1 HNRNPA1L2 C17orf75 MARCHF7 TEX14 RAD51C DGAT2 CLN5
PIP4K2B DGKZ MARCHF8 GGA1 C1orf53 WTAP SOD2 AIP KRR1 WIZ NEURL2 CTSA RNPS1 PCNX4 MRPL21 IGHMBP2 ZNF180 ARMH3 RAD9A ODC1 BUD13 E2F6 DCAF10 SRSF6 RNF7
CCAR2 ZMYM4 TMEM101 GDI2 CFAP410 PSMA1 REXO4 PCMTD2 DPY19L1 OSTM1 MRTO4 EMC1 HNRNPA0 MRPS18C HELQ H3-3A HNRNPA3 BIRC2 PABPC4 INTS12 GSTCD EIF4A2 ZFPL1 MRPL39 CNTRL
CDCA5 C5 AGK ZBTB40 RPL10A ZNF783 TSEN15 STX16 DIDO1 QTMAN ZSCAN30 SRRT SLC35E2B ARL8B VRK1 USP4 POLR2M PRRC2A ZC3HC1 SPAG4 PTBP1 KIF2A CLPP RNF216 RAB12
TRAF4 VMA12 POLDIP2 ZNF511 TUBGCP2 H4C15 H4C14 VEZF1 MAD2L2 GNB2 TPR TM7SF3 ODR4 VPS13D DDX39B WDR41 MSH3 DHFR TUBGCP3 GTF3A SLC35B1 GSPT1 CCDC83 MTRES1 MKRN2
LANCL2 MAPK8IP3 ELOB TBC1D19 NAPEPLD LRRC59 GOLGA3 PPM1A MFF MAN2C1 GTF2H4 TCF3 ISY1-RAB43 ISY1 PAXIP1 PDS5A COA6 PCNX1 NAA60 AP2A2 RPL29 GARS1 UBE2S SRSF10 SLC35A3
DRC8 CCDC126 YEATS2 MCUR1 BICD2 SLC39A6 ZNF280D ATP13A3 H4C3 TBC1D14 NCOA3 ASNS SMG5 MLEC PA2G4 OPA1 KIAA0232 ELF2 GGACT EEFSEC IPO4 NOM1 HLCS ASXL1 FBXO34
PDXP NCBP2AS2 NCBP2 KIF15 KIAA1143 VCPKMT PIH1D2 NKAPD1 AQR PXK ATP5MC2 ZNF148 FDX1 PAIP1 BORCS7 ZNF770 XPO6 UNC50 PEX5 COA5 FBXW5 C8G DHX9 TEX30 SAAL1
KCTD6 CHMP7 HMGN2 TUT1 MAPRE1 YIPF2 TIMM29 EDC4 ADPGK NOP14 GRK4 SKIL FCHSD2 LARS2 NAGK URGCP-MRPS24 NOTCH2NLA C7orf25 NGRN TAF3 MCM7 AP4M1 TMEM248 SLC9B1 NLE1
ST3GAL3 RANBP9 INTS5 UBA52 TRMT6 MCM8 ZDHHC23 KLHL20 ANKRD31 UBE2F PMVK TEFM CMTR2 USP42 SMIM8 ORC2 PPIP5K2 KAT6A GIN1 COMMD4 DPH6 SFT2D3 PPIB SECISBP2 GET4
SLC25A33 DUS1L RAVER1 NT5C MTMR6 MALT1 EEF1AKMT2 LSM11 COX16 GRAMD1C ZNF398 PGM2L1 DPP8 LUC7L3 EIF4ENIF1 RNF114 APP USP6NL HLF GIGYF1 ACYP2 SSRP1 PHIP MKLN1 SMIM19
SLC20A2 RMC1 HM13 FAF1 ALDH9A1 ZNF594 ROM1 PSMG3 EML3 TBCB POLR2I RPP40 DHRS12 MGAT1 KDM7A KIF3B FRA10AC1 MATCAP2 PRRC2B PAAF1 COA4 ZNF292 PIKFYVE IPO9 NDUFAF5
FOXN3 ESF1 USP15 SNX12 SPPL2A SNRPB2 MTX2 RNF115 POLR3C NECAP2 LATS1 CIB2 USP32 SNRPD3 MCOLN1 GUCD1 EIF4G3 FAN1 STXBP2 STAM2 SMURF2 AP4E1 PIGO YARS1 S100PBP
SLC36A1 TSC22D2 KDM5A CCDC77 BNIP1 ALKBH3 NR1H3 GOSR2 ACP2 MTIF3 FBXL13 ARMC10 TATDN3 NSL1 MYBL2 ATP9B SNX5 NAE1 MGME1 DCTN1 TFRC SELENOT HEXIM2 STEAP1B IDUA
MYL12B TMA16 TBPL1 LNPEP PXT1 KCTD20 CHMP4B TAF1B MOB4 ZNF609 ZSCAN32 ZNF174 PDAP1 COX19 BUD31 IST1 DDX56 SLBP SNAP29 PI4KA GID8 CLK3 OVCA2 DDX59 ADCK5
COMMD1 CCT4 BCL7B ZSCAN25 IL1RAP ERCC5 KBTBD7 UBE2D2 TSLIG3B SLC33A2 ZNF655 RPS15 CDK12 USP37 CNOT9 PPP2R3B CAB39 TXNDC12 TADA2A BTF3L4 ACACA TAB1 ENO1 CNEP1R1 SRSF11
LRRC40 TRAP1 RPL17-C18orf32 RPL17 GDPD5 AVEN ACTR10 TRIM33 SMCHD1 AP5S1 SPG11 HDHD5 CACTIN KIF22 SH3GLB1 RBM15B SCAF8 MRPL48 FAM111A KMT5B DENR CENPH KANSL3 GCLM MISP3
MEMO1 COX20 AATF H4C11 TONSL SURF6 PCDH9 LRRC58 PDS5B TAS1R1 SPECC1L NOL9 ARL14EP ZDHHC4 TNPO3 SCAPER PKNOX1 ADCK1 NDUFAF1 HECTD2 OAZ3 MRPL9 UBE2V2 FGFBP3 FASN
NEK9 UBIAD1 SRCAP LOC730183 H2AZ2 ELAPOR2 BRD7 TNFAIP3 ERLEC1 EIF4H ASB3 PBRM1 MRPS5 GNL3 RPP14 HTD2 ZNF354A DDX50 AP5Z1 CCDC124 ASH2L THNSL1 RAB5IF VPS72 TEX261
POLE3 C9orf43 PGLS ABHD12 RAB11A WASL SFSWAP MBD4 IFT122 GABPB2 PCBD2 C2orf69 ZZZ3 ZNF33A WWOX RNF24 NRF1 VAMP4 TRIM28 RBM12 RANBP2 CRK CPNE1 UBTD2 SNAI1
